microRNA set: TNFRSF1A
Species: Homo sapiens
Database: miEAA, miRTarBase mature

microRNAs (2):
hsa-let-7e-5p, hsa-miR-34a-5p
